Organism: Sus scrofa
Source: TISSUES (Jensen lab), knowledge channel; confidence from 1 to 5
Aspect: BrendaTissueOBO

Genes annotated directly: confidence 4, UniProtKB-RC (10):
DAD1 ANGPTL4 PPARG ADRB3 DBI FABP4 RPS15 C3 LEP CFD

Further genes annotated to more specific terms (2):
UCP3, UCP2

Term: adipose tissue
Connective tissue in which fat is stored and which has the cells distended by droplets of fat.
Identifier: BTO:0001487
Parent terms: is a connective tissue
Child terms with annotated genes: white adipose tissue (4)
